Metabolism: mitochondria: translocase
Caenorhabditis elegans, WormCat

Genes (18):
- ddp-1 (Mitochondrial import inner membrane translocase subunit Tim8)
- F32B4.2 (Peroxisome biogenesis protein 3-2-like)
- F56B3.11 (Mitochondrial import inner membrane translocase subunit Tim21;TIM21-like protein, mitochondrial)
- timm-17B.1 (putative mitochondrial import inner membrane translocase subunit tim-17B.1)
- timm-17B.2 (Translocase, Inner Mitochondrial Membrane)
- timm-23 (Mitochondrial import inner membrane translocase subunit TIM23)
- tin-10 (Mitochondrial import inner membrane translocase subunit Tim10)
- tin-13 (Mitochondrial import inner membrane translocase subunit tim-13)
- tin-44 (putative mitochondrial import inner membrane translocase subunit tin-44)
- tin-9.1 (Mitochondrial import inner membrane translocase subunit Tim9)
- tin-9.2 (Mitochondrial import inner membrane translocase subunit Tim10B)
- tomm-20 (Mitochondrial import receptor subunit TOM20 homolog)
- tomm-22 (Mitochondrial import receptor subunit TOM22 homolog)
- tomm-40 (Mitochondrial import receptor subunit TOM40 homolog)
- tomm-7 (Mitochondrial import receptor subunit TOM7 homolog)
- tomm-70 (Mitochondrial import receptor subunit tomm-70)
- Y38F2AR.3 (Complex I assembly factor TIMMDC1, mitochondrial)
- Y71F9B.2 (Phosphatidate cytidylyltransferase, mitochondrial)
